# oxygen binding

Organism: Aspergillus nidulans FGSC A4
Source: Gene Ontology annotations
Aspect: molecular function
Evidence codes: IEA electronic annotation

Binding to oxygen (O2).

Genes annotated directly (3):
- ANIA_03522 (flavohemoglobin fhbB): enables, IEA
- ANIA_04051 (protoglobin family protein): enables, IEA
- fhpA (flavohemoprotein): enables, IEA

Identifier: GO:0019825
Parent terms: is a small molecule binding
